Organism: Mus musculus (genes given as human orthologs)
Source: Harmonizome dataset MPO Gene-Phenotype Associations
Set type: phenotype
Association: gene-phenotype associations from phenotyping studies of knockout mice
Measurement: association by various assays depending on phenotype

Genes (26):
PAPPA2, GPR85, KLF3, ADIPOR2, NFIX, SLC6A4, CDKN1B, PHF2, MBD5, CYP11B2, WWOX, SPEF2, CD81, GHR, KCNA1, SELENBP1, SMARCA1, SLC12A6, CDKN1A, PTEN, AKT3, PURA, PCMT1, MECP2, DDIT3,
NBEA

Set: increased brain weight
greater than average weight of the brain (Mammalian Phenotype Ontology, MP_0002176)
Link: http://www.informatics.jax.org/searches/Phat.cgi?id=MP:0002176
